Set: Kinesin II complex
Species: Homo sapiens
Database: Enrichr library Jensen COMPARTMENTS
Set type: proteins located in a subcellular compartment
Resource: http://compartments.jensenlab.org/

Genes (62):
- KLC1 (kinesin light chain 1)
- PKHD1 (PKHD1 ciliary IPT domain containing fibrocystin/polyductin)
- IFT43 (intraflagellar transport 43)
- CIMAP3 (ciliary microtubule associated protein 3)
- KIF1C (kinesin family member 1C)
- IFT54 (intraflagellar transport 54)
- CILK1 (ciliogenesis associated kinase 1)
- NIN (ninein)
- KIF3A (kinesin family member 3A)
- SYNE1 (spectrin repeat containing nuclear envelope protein 1)
- KIF17 (kinesin family member 17)
- MMP8 (matrix metallopeptidase 8)
- WNT5A (Wnt family member 5A)
- IFT57 (intraflagellar transport 57)
- TTLL4 (tubulin tyrosine ligase like 4)
- STC2 (stanniocalcin 2)
- ASPSCR1 (ASPSCR1 tether for SLC2A4, UBX domain containing)
- BBS4 (Bardet-Biedl syndrome 4)
- CTBP2 (C-terminal binding protein 2)
- SRPX2 (sushi repeat containing protein X-linked 2)
- SRP54 (signal recognition particle 54)
- RHO (rhodopsin)
- KIFAP3 (kinesin associated protein 3)
- KIF2C (kinesin family member 2C)
- MOK (MOK protein kinase)
- TTC8 (tetratricopeptide repeat domain 8)
- USH1C (USH1 protein network component harmonin)
- KIF3C (kinesin family member 3C)
- COX5A (cytochrome c oxidase subunit 5A)
- KCNA2 (potassium voltage-gated channel subfamily A member 2)
- KIF1A (kinesin family member 1A)
- NEDD9 (neural precursor cell expressed, developmentally down-regulated 9)
- KIF25 (kinesin family member 25)
- PARD3 (par-3 family cell polarity regulator)
- CRB1 (crumbs cell polarity complex component 1)
- GRIK5 (glutamate ionotropic receptor kainate type subunit 5)
- WDR19 (WD repeat domain 19)
- CPXM2 (carboxypeptidase X, M14 family member 2)
- IFT172 (intraflagellar transport 172)
- RAB4A (RAB4A, member RAS oncogene family)
- TRIP11 (thyroid hormone receptor interactor 11)
- AXIN2 (axin 2)
- HSD17B1 (hydroxysteroid 17-beta dehydrogenase 1)
- IFT52 (intraflagellar transport 52)
- TTC21B (tetratricopeptide repeat domain 21B)
- RAB11FIP5 (RAB11 family interacting protein 5)
- DVL2 (dishevelled segment polarity protein 2)
- IFT20 (intraflagellar transport 20)
- KIF5B (kinesin family member 5B)
- DYNC2LI1 (dynein cytoplasmic 2 light intermediate chain 1)
- TTL (tubulin tyrosine ligase)
- MYO7A (myosin VIIA)
- TLN2 (talin 2)
- PKP4 (plakophilin 4)
- KIF3B (kinesin family member 3B)
- DCTN1 (dynactin subunit 1)
- DYNC2H1 (dynein cytoplasmic 2 heavy chain 1)
- DISC1 (DISC1 scaffold protein)
- KCNAB2 (potassium voltage-gated channel subfamily A regulatory beta subunit 2)
- BBS7 (Bardet-Biedl syndrome 7)
- KIF23 (kinesin family member 23)
- IFT88 (intraflagellar transport 88)
